Organism: Homo sapiens
Source: Harmonizome dataset CCLE Cell Line Gene Expression Profiles
Set type: cell line
Association: gene-cell line associations by differential expression of gene across cell lines
Measurement: gene expression by microarray

High expression (906):
RS1 RCVRN CPLX3 RXRG CPNE6 CABP5 SLC17A7 MAST1 RASGEF1C SLC29A4 BRSK1 CACNA1F VAMP2 SCRT1 NAPB RAX2 ARHGAP33 ABCG4 SYP SVOP RP1L1 PIWIL2 MAK ATP1A3 ATP1B2
PPEF1 NRL CSPG5 TTBK1 ADCK1 ZFPM2 ZNF385A RAB3A DIRAS1 DBP KLHL32 ZNF574 MSI1 FAM222A SIX6 KATNIP TLCD3B CAMTA1 GNB5 ANKRD46 APLP1 CAMSAP3 NDRG3 PTMS ATCAY
STRN4 CALM3 REC8 CDH24 HPCA RD3 AGAP1 UBE2T DNM1 REEP2 MAP1S ZNF358 ENO2 UBE2M KCNB1 MATK ETNK2 WASF3 ATP6V1G2 UNC119 REEP6 MTFR1 JUND MPP2 LOC100652931
KLHDC8A CRX IMPG2 SLC6A5 RBP3 APOBEC2 KCNJ4 ARR3 LHX4 SNCB PDC OTX2-AS1 ZDHHC22 HUNK CARMIL3 LOC400794 CC2D1A AP3B2 SLC12A5 EBF4 ACTL6B WASF1 ROM1 NEUROD4 PRCC
R3HCC1 MAZ DUSP7 PDXP TP73 SLC25A22 TUBB4A PTOV1 SCAMP5 LPGAT1 TTC7B TBR1 CLK2 CDKN1C IRF2BP1 LRFN1 HNRNPUL1 INA GRINA PPP2R2A GABARAP TMCC2 FLJ22184 MCC RHOT1
SMIM11 C20orf96 ANO8 HCN3 OTX2 GNB3 AANAT PCBP4 FOXP2 EPHA8 B3GAT3 FRMPD1 C7orf33 CORIN SPTBN5 CAMK2B GNAT2 THBS4 SYN1 PCARE AIPL1 TMEM132E LHFPL3 TPH1 ZNF620
PRPH2 NEUROD1 CORO2B BTBD8 MCM4 FSTL5 SPTBN4 RBP7 FKBP8 ELSPBP1 EVI5L ATG4D GNAZ TUBG1 SOX7 AKT3 GNGT1 ZNF579 RNF220 WDTC1 NLK TMEM145 LOC643072 PCNA NPTX2
SHC2 CCSAP BTBD2 TAL2 YWHAE SV2A ADCY1 ABHD14A TMEM59L CDC42BPB PNMA8A ST6GALNAC5 TUBB4B TLE2 CDH22 ZBTB22 ATOH7 PEX2 GAMT ADGRB2 LOC100505635 SAMD1 ADGRL1 CBLN1 MGST3
PTPRN PDE6H CPNE9 PDE6B PLPPR5 RP1 FAM20B OSBP2 TRIM9 BSN SNX27 RTBDN RNASEH2A MUM1 SF3A2 RGS11 VANGL2 NEIL2 HDGF TP53INP2 CCDC177 KIRREL2 CTXN1 ZNF580 PKD2L1
PALM3 GPC2 C1QA MMD2 FBXO10 GTF2IRD1 CCNE2 MAP3K9 NOS2 DCC NRSN2 WIZ ATP6V0E2 OLFM2 ENTREP3 ISL2 WBP11 RTN2 XAB2 GDPD5 NRXN2 KDM5C CLSTN1 KIF5A PPM1E
DCAF15 PIANP INAFM1 XPO7 ENDOG SYT2 ZNF775 CHD5 ONECUT1 ACYP1 SLC1A2 GDAP1L1 CASZ1 ZFHX2 CACNA1G UBA1 MAP2K2 ZNF784 GPAA1 SYNDIG1 RNF208 CELF3 LRRN2 BSN-DT ABL2
TMEM121B PTPN13 PLPPR4 CTBP1-DT IGSF21 ANP32CP KLHDC8B KHDC1 PURG BSG RCOR2 USP21 ATP6V1B2 SUGP1 MYOG INSM2 KCNIP4 H2AZ2 NRTN TEX14 SNAP91 ANO2 BTRC LINC00550 EFNA2
SSTR4 ECSIT FSD1 ZNF324 CRMP1 CLSTN3 TTC5 SCN4B QRFPR P4HTM PIDD1 MIER2 DHX57 TRIM28 POGK FBXO31 SEMA4F RPS6KL1 PPDPF RFX1 DACT3 DPYS CKB DHRS7 EMILIN3
DMAP1 PROCA1 ACAP3 PRDX2 PLCD4 DIRC1 ADAM6 CCNF ZNF777 H1-8 KCNV2 ADAT3 ALDH9A1 MT3 GRID2 PALM ZNF34 SLC33A2 PTPRS PFKM ABCG1 NPHS1 SRPK2 SNRPA GYS1
CNTNAP2 ARRB2 GINS1 MARK4 GSE1 RIMS4 SLC38A3 GPRIN1 SLC8A2 KCNK3 CDK8 ALPL DHDDS KCNH6 NCOA6 DNAJC6 TONSL PIP5K1C LIN7B PAXIP1 KLC2 CDK5R2 CDK16 CBX8 RBM10
DAND5 CDKL2 DHX30 SOX12 HNRNPL RAB3C SERPINF1 SALL2 BHLHE23 TTC8 SIRT1 MAPK8IP1 SKA2 LRRC72 LMO3 PRMT3 TLX1 LMO1 NDUFB1 CHGA CA4 KCTD3 ROBO1 UNC13A SMARCA4
NOS1AP LRRC3B AMER2 PRL TFAP4 PIN1 SST GLRA1 HAGH ARHGAP39 TAOK2 BRSK2 ENAM PLAAT1 TBC1D10B DNAL1 UBR7 ZNF442 ASTN2 FUT9 TMEM121 CHN2 CLPP PAQR4 DMBX1
TDRG1 C14orf132 MTA1 ZNF875 TMEM130 THBS3 NEK2 NPAS1 LRRC39 U2AF2 RHBDL3 FAM234B TTI2 PCAT4 ANKRD53 RIPPLY2 MYH7B NHSL1 KIFC2 IFI27L1 ZNF491 AKAP8L PRR12 CRB1 MAP1LC3A
CROCC SSBP3 C16orf86 PSMB5 DBNDD1 ISOC1 LSM4 ZNF672 LILRA3 PPIA LHX3 CCM2L CCDC124 IGDCC3 PRRT1 SSX2IP ZNF746 TGFBR1 VEGFB TRAF5 GNB2 KIAA0087 ESRRG TRIR MAGI1
TNNI1 CILP PAQR9 LINC02210 FDCSP DDX39A CDHR1 POGZ UBE2C PPP2R1A ZNF496 IGSF1 ADAM32 FANCG BTBD3 POLR3A NPAS4 TERF2IP ACLY STXBP1 HNRNPK RAP1GAP2 FBXO16 MYT1 OTUD7A
DPYSL5 RAB28 TRPM5 ACKR1 RGS9BP GUCY1A2 CHD7 GPR137 CPN2 PCIF1 PDE6D PANK4 NABP2 LYSMD1 TMEM260 SNRNP70 OLFM1 GPR137C LAPTM4B ABHD8 SLC16A9 USP2 SERGEF SGTA GRIK4
FBL PKN1 FRRS1L LOC113230 GNG4 SSTR2 PLPP7 ZC3H18 TMEM97 ENO3 GNAO1-AS1 FBXL15 SESN1 REN PTP4A3 UQCC2 MYPOP PPFIA2 CACNB2 PNKP FZD3 CADM3 SLC25A5 CYC1 PLA2G12B
PARP1 CPLX2 UNC5A RPL36 UNC79 DMP1 CELSR3 MAPRE3 CENPT ELFN1 GARIN3 LINC00311 SLITRK1 HSF2 IPO9 CPSF1 DTL PDE6A RECQL4 GABRD DOK6 PAFAH1B1 MNX1 PHF21B ZCCHC12
RAMP2 HIP1 C19orf73 ZNF282 MEN1 SCAPER CELA2A MAPK8IP2 DPYSL4 ZNF77 C19orf25 PCDHA6 CRHR1 AGPAT1 HMX1 ABCA3 CENPB MIR7-3HG BAZ1B ADGRB3 GRK4 RPL30 GATA4 E2F1 MBD3
INSYN2A SPTBN2 DRAXIN ADGRV1 MGC27382 ZNF853 LINC02381 ADCK2 DENND4B LINGO1 TMEM151A KCNJ11 MPND ADD2 ILF3 LOC100128239 FOXG1 GLCCI1 USP11 NUP205 ELOVL2 TRRAP OTP RTN3 COL9A1
KCNRG CDK18 ACE LINC00102 USH2A AHI1-DT ERI3 ZHX1 CIC SENP3 MEIS2 MED16 DTX3 APBB3 DHRS11 AK7 PPFIA4 SLC27A6 ZBTB18 TUBB3 NENF LRFN2 NEUROG1 IQSEC1 FBLL1
PRSS12 NXPH4 JPH1 SAT2 CFAP161 ILF2 KHSRP TRIM62 SLC60A1 ANKRD34A DGCR5 PDE6C FOXK1 EDIL3 HERC3 IGSF9 NRXN1 CPLX1 RUSC1 TMEM169 PCDHB11 MARK1 RUNDC3A ABCC8 NHLH1
NELL1 GDAP1 SYT11 CKMT2 RPRD2 GATAD2B ZEB1-AS1 KCNB2 TLNRD1 PARD6B ARL6 ZNF821 GMPR SLC22A17 ZNF219 ATP2B2 HAND1 DCAKD EMC9 NDUFA7 HEYL MEX3B DENND2A LHFPL4 DOT1L
UCK2 KRABD1-AS1 ARHGDIG PIP4P1 ZFPM1 MSL1 PHYHIPL IGHV3-72 ZMYND10 DUSP8 USF2 RUNDC3B APC2 KCNN1 TMEM74 SEZ6 FOXD3 PRM3 RAB11B FNDC5 CCDC106 RIIAD1 FAM184A OPRPN DNAJC18
SAAL1 MRPL54 SF3B4 YWHAZ SORCS2 ACSL6 STOX2 CDCA4 KCNC1 RBFOX3 LINC00487 SYT5 PHC2 ERVW-1 CACTIN SEPTIN3 NOVA1 NECAP1 BRICD5 SLC35F1 NXPH1 MMP24 C2CD2L AUTS2 ABCA4
AP3M2 YLPM1 ERH FLT4 ACHE PRKDC DLL3 DDHD2 C2orf81 FLOT2 DMRT1 ACTA1 SNAP25 HSD17B14 MAST3 ABHD10 ABHD1 ASIC1 CCDC7 CFAP97D1 PCBP3 ZNF836 LRRTM2 DESI2 STMN4
ZNF628 XRCC1 TADA1 ARHGEF11 PLXDC1 CENPV CNIH2 LAMTOR2 NKX3-2 SMC1A MAB21L1 PRUNE1 VXN PITPNA ZNF414 UBR5 PDAP1 GNAO1 KMT5C HAND2 PGAM2 PMF1 PPFIA3 LOC100507221 CHD8
LINC00294 HAR1A SPSB4 FIMP1 CAMSAP2 TBC1D9 NDUFA3 FEM1A RCOR3 CSRNP2 TLE5 KLHL26 PPM1A MTCL2 PDLIM3 AP1M1 GUCY1B1 GPM6A IPO13 KIF1A KCNK12 ZNF516 DPM3 ATP5F1B EXOC3L1
GAP43 ZDHHC1 CHRNA1 BAG4 PDIA2 GADD45G UBAP2L GLO1 NDFIP1 DIRAS2 INTS7 KAT6A CLMN TPI1 GPI PCDHGB6 LINC00226 KDM3B RPGRIP1 SLC6A1 SRGAP3 TXNDC16 NR1D1 KLHL8 CLUL1
ZNF317 WSCD1 SPINDOC EIF1AX NDUFB8 EEF1A2 RORB LOC100287576 GSG1 METTL25B AP2A1 SDK2 TP53BP2 CKM GALK1 KDM4B NR2E1 PCK2 TBCB BNIP3L MGAT5B GPX4 RBM8A DISP2 PTPN9
REEP1 ADIPOR1 PPP4R4 LOC441204 MEX3A SLC6A17 WDFY3-AS2 ATP5F1D SAE1 LOC284788 TMEM63C PBX3 COQ10A RYBP EGFLAM-AS2 BRD2 CHGB CNGA1 PALMD INSR SLITRK2 NECTIN3-AS1 SELENOW ASF1B TUBA1B
AMBN PARP6 SLC6A16 GNG8 PPP1R3E ATAD2

Low expression (673):
SNRPB2, STX4, ATP6V0E1, TXNDC9, TMCO1, CDYL2, NADSYN1, H4C13, TUT7, LOC284080, CAPN13, RRN3P3, SH3TC1, PHC3, CTDSP2, TMBIM4, PDCD6, CD164, TRBV10-2, ZNHIT6, SERP1, AQP10, EIF5B, ANXA11, EPHX3,
ASPA, MAGT1, MTRR, HLA-J, SLC36A1, MRPS10, CDH13, HLA-F, SNHG28, KRTAP4-11, SLC35B3, IGLV7-43, NR5A2, EPM2AIP1, NECAP2, MRPL21, LLPH, GTPBP8, TMEM39A, PLEKHM1, ABI1, ERGIC2, KRT32, ADH4, XYLT2,
UBQLN3, MAGED1, LTO1, TTC27, OR1A1, NXT2, PDCD10, VCAM1, REST, SDAD1, CTDSP1, USP36, CCS, NOTCH2, LSG1, CCDC39, LOC339975, LOC100506895, PYROXD1, LOC100507516, C4BPB, SDR9C7, DANCR, RNF121, PLEKHB2,
SRBD1, F13B, MON2, RWDD3, HIBCH, CEP290, GGCX, FRMD8, COL4A3, FKBP15, PPP1R12A, SKIC3, STK38, USF3, CXCL5, CLIC5, MFSD6L, ARPC2, WDR11, PTTG1IP, SDHAF2, HTR2B, LOC283693, WASHC4, HSD11B1,
CEMIP, CST9, ELOVL1, OR1J2, VAMP3, FXYD4, LOC100286922, HADHB, ORM2, AP3B1, LOC100506834, TEX22, GPR34, LGALS8, CALML5, USP46, SPTLC1, MYL12A, SAP30BP, SFT2D1, TDP2, SIGLEC16, ADAMTS17, ICE2, FYB2,
TRAV21, PGGHG, DNAJC10, PARP15, ITGA5, IL18BP, ICE1, SGK2, ANAPC4, DNAJC7, AAMDC, CCDC93, BOD1L1, ASB10, CASP7, CLCA3P, THADA, CMTR2, PWP1, SPHKAP, SLC38A12, NUP107, LOC100133461, MYCNOS, RAPGEF6,
TMEM267, GCC2, MITD1, MED10, REXO2, FITM2, ZFP36L1, RSRC1, CHST13, SLC24A1, TLR10, MICA, TEX29, IBTK, GRAMD2A, SKAP2, FNDC9, PAEP, SLC30A7, COPB2, PLRG1, CFAP46, PFKFB3, TMED5, ACTR2,
TMEM87B, SLC35A5, TBC1D22A, UHMK1, POLR2B, SYPL1, KRTAP3-3, PIK3IP1, LYPD3, PCDHGC5, ACKR5, SYF2, B4GALT1, IER3, RPP40, IPPK, TNF, B3GALT5, EIF3I, ZMYM6, IQGAP1, KRTAP11-1, ABRA, NSDHL, TRAV9-2,
NID2, STX7, IGLV5-45, AVPR1A, NEAT1, TRMO, MED18, GPHB5, DYSF, RAB17, GPRIN2, IDUA, ERAP1, KLF3, UTP14A, ADAMTSL3, TTC1, SVEP1, FAM204A, UTP15, PHB1, PHEX, CCDC90B, BRWD1-AS1, F2,
TLL1, LOC100506272, IGF1R, POLR3B, LOC283731, HCCS, NDUFAF7, ITGB6, OR8D1, TAF15, MED20, SNX33, RESF1, NRBF2, TMEM123, ABCA12, DNTT, GOLGA1, OR2L1P, FAM47B, CYP2S1, SFT2D2, UBA5, DMRTC2, CBR3-AS1,
KRT17, DIS3L2, SUMF1, SIDT1, LOC339874, MS4A3, IRGM, GRIN1, BMP5, ALOX5, ABRAXAS1, LOC257396, MCTS1, LIPT1, STAM2, OR2H2, ALG8, CNTN5, VMP1, ELF1, LINC00525, MOB3C, SH2D4A, TAS2R13, RNF34,
CC2D1B, TMEM185A, SIRPA, PTRH2, LY6H, FCRL2, NKX2-2, PCDHGA9, GTF2H1, OR1J4, TGFBRAP1, ANKRD12, TPH2, LOC100506331, NOL10, GJA4, LYZL6, SLC19A3, MLH1, HLA-B, ATG5, ISCU, ARL1, CFAP44, RMST,
ELF5, TAS2R40, FTSJ3, TMEM184C, GIT2, FGD5, SLAIN2, ALPK2, ABLIM1, LOC100132356, SLC30A6, GDE1, MPHOSPH10, EP300, TNR, RBM41, CHMP2B, EBNA1BP2, TRNT1, LIMS1, TMEM119, ASPN, DUSP11, RETN, NIP7,
DDI1, ZNF267, TMEM182, UTS2B, ZC2HC1B, PARN, FBXO38, MST1L, TSSK3, SOS1, HBB, PMCH, ERBIN, CD58, LRRC1, PTCD2, DLX5, PPP1R3B, MLLT3, C6orf62, GCGR, ZHX2, GINM1, DHX58, LDAH,
CYP4F8, MDS2, CD3E, H2BC3, GRB2, DAP, PPDPFL, EXOC3, LOC100506675, HLA-C, PIGB, BEAN1, PMM2, VPS4B, LOC100506585, KCNA2, SEC61A1, PLA2G10, ATP1B3, LOC100506459, H2BC9, DGKQ, VTI1A, MTIF2, MX2,
PIEZO2, RNF183, COL23A1, SLC12A3, STAT3, GOLGA3, OR1Q1, FAM13B, KLHL6, ST7-AS1, LINC00308, REV1, LTV1, NPHP3, FANK1, RMDN2, ECRG4, ETAA1, OLFML1, ZCCHC24, NEDD1, ZC3H15, LINC00319, KRT4, CLEC2D,
BTBD8, COA4, NACA2, TCL1B, SLC28A2, DHX37, POGLUT1, TMEM127, ZBED2, DDX31, CEACAM8, ACTR3, GRM6, PABPC1L2B, IGHV1-69, TMEM204, KRABD5, STAT1, CLCA2, YARS2, PRR22, PIBF1, SH2D4B, LOC100130950, EHD1,
ZNF70, MMP13, AHSA2P, AAGAB, LAMP2, BRCC3, ITIH5, POC1B, PIGK, DMXL1, FGFBP1, MED12L, RSPO2, SLC35A2, TREML4, KIN, ATF1, ANO6, ZNF622, MAGEB3, CELA3A, L3HYPDH, GOSR2, GSDMD, DNAJC13,
HEXA-AS1, PLAC4, PGBD3, IFNAR1, TRMT44, UTS2R, MPRIP, PSMB9, ALG10, ABCB8, PIGG, TMCO4, OSTC, SMAD3, MAN1A2, CSAD, SLC38A7, CRTAC1, LYPLAL1, S100A8, C12orf42, TRDV3, PRG2, RAB20, RHOG,
ZBED6, ARHGAP6, MRPS18C, CYP20A1, PMEL, DIO2, RPAP3, RPS6KB1, MROH2B, USP25, STXBP3, SMG1, SYNPO2, TSHB, LOC285000, ICOS, CDC16, OSCAR, UBLCP1, MTRF1, ZCCHC8, TAP1, VPS8, MIR4500HG, TMC6,
ANKRD27, FADD, OPRD1, CDK6, DPEP3, WDR73, BPESC1, RPIA, CCDC47, PTP4A2, TRIM21, PSMD13, TPSG1, CPLANE2, IL6, TPSAB1, ARL16, LOC100506405, PPWD1, LOC100505718, CNBD1, SETD9, RASD2, RMP64, LGI3,
CXCL12, PRMT2, PDE5A, ZNF235, TRO, DIAPH1, USO1, DKFZp451B082, MYO15B, SGPP2, TYW5, SART3, KLHL40, MMADHC, THG1L, MIR205, TMEM43, RBL2, SLC67A1-AS, SP140L, OXGR1, TRIM66, LOC100507560, MLC1, PTPN1,
RNPC3, BCLAF1, SLC8B1, SSTR1, VPS13C, TXNDC2, NR5A1, ZAN, RPL10, MOB3B, S100A10, NHEG1, KGD4, TCF7L2, PLXNA2, ATG12, RAB35, PLB1, TAP2, H1-6, SNX18, LOC283856, BCL2L12, CWC22, SP110,
H2BC12, CYBC1, HBD, TRIL, KRT9, IWS1, MICU2, ARPC1B, EFCAB13, SRPRA, INHBC, MAB21L4, SRPRB, RPF2, ADAM8, HARBI1, PDZK1IP1, ERMARD, PEX26, GALNT17, CAP1, MESD, QTGAL, PLCG2, TMEM87A,
SCNN1B, PRKN, LOC91450, WDR46, AFP, YWHAH-AS1, NUP37, PPHLN1, MTNR1A, BIRC2, TNFRSF1A, PF4, HHLA2, CANT1, ANKRD7, MMRN2, EIF4G1, HRH4, WFDC8, CTLA4, MUC2, YIPF5, USP15, ARPC5L, YIPF1,
HECW1, ZPR1, IL5RA, BCL10, NSUN3, UGGT1, FCMR, LDLRAP1, GNG5, MOSPD1, EDNRA, TRADD, TP53, H2AC8, TMEM125, CXXC1P1, STAG1, TAS1R1, PON1, CKAP4, SLTM, MRPL1, TMEM186, AIRE, LDHAL6A,
LRRC37A5P, TGOLN2, MC4R, MRPL3, RBM18, EMG1, HLA-E, TMED9, SMC5, EEA1, ACAP2, KLK12, MTLN, RNASEL, UNC50, GAR1, TMED3, AFMID, LOC100129617, LPAR6, HFE, HADHA, IGFL2

Gene set: COLO684
